cone-rod dystrophy 18
Homo sapiens, GenCC gene-disease validity submissions

Identifier: MONDO:0014153

Genes (1):
- RAB28 (RAB28, member RAS oncogene family): moderate (autosomal recessive, Ambry Genetics); strong (autosomal recessive, Labcorp Genetics (formerly Invitae)) PMID:23746546 PMID:25356532; definitive (autosomal recessive, G2P) PMID:23746546 PMID:25356532; strong (autosomal recessive, PanelApp Australia) PMID:23746546 PMID:25356532
